Organism: Homo sapiens
Source: Harmonizome dataset GO Biological Process Annotations 2023
Set type: biological process
Association: gene-biological process associations from curated gene annotations
Measurement: association by literature curation

Genes (10):
- ARNT (aryl hydrocarbon receptor nuclear translocator)
- GRB10 (growth factor receptor bound protein 10)
- HIF1A (hypoxia inducible factor 1 subunit alpha)
- IL1B (interleukin 1 beta)
- ITGA5 (integrin subunit alpha 5)
- ITGB3 (integrin subunit beta 3)
- MT3 (metallothionein 3)
- PRKCB (protein kinase C beta)
- PRKD2 (protein kinase D2)
- VTN (vitronectin)

Set: positive regulation of vascular endothelial growth factor receptor signaling pathway
Any process that activates or increases the frequency, rate or extent of vascular endothelial growth factor receptor signaling pathway activity. (Gene Ontology, GO_0030949)
Link: http://amigo.geneontology.org/amigo/term/GO_0030949
